Organism: Arabidopsis thaliana
Source: Gene Ontology annotations
Aspect: biological process
Evidence codes: IBA biological aspect of ancestor

Genes annotated directly (1):
- CDC45 (cell division cycle 45): involved in, IBA

GO term: mitotic DNA replication preinitiation complex assembly
Any DNA replication preinitiation complex assembly that is involved in mitotic cell cycle.
Identifier: GO:1902977
Synonyms: DNA replication preinitiation complex formation involved in mitotic cell cycle; pre-IC complex assembly involved in mitotic cell cycle
Parent terms: is a DNA replication preinitiation complex assembly; is a mitotic cell cycle process; part of mitotic DNA replication
